Gene set: armadillo repeat domain binding
Species: Homo sapiens
Database: Harmonizome dataset GO Molecular Function Annotations 2025
Description: Interacting selectively and non-covalently with the armadillo repeat domain of a protein, an approximately 40 amino acid long tandemly repeated sequence motif first identified in the Drosophila segment polarity protein armadillo. Arm-repeat proteins are involved in various processes, including intracellular signalling and cytoskeletal regulation. (Gene Ontology, GO_0070016)
Link: http://amigo.geneontology.org/amigo/term/GO:0070016
Set type: molecular function
Association: gene-molecular function associations from curated gene annotations
Measurement: association by literature curation

Genes (8):
- AXIN1 (axin 1)
- CNOT1 (CCR4-NOT transcription complex subunit 1)
- CTNNBIP1 (catenin beta interacting protein 1)
- LEF1 (lymphoid enhancer binding factor 1)
- STRN (striatin)
- STRN3 (striatin 3)
- STRN4 (striatin 4)
- TCF7L2 (transcription factor 7 like 2)
